Disease: hereditary spastic paraplegia 92
Species: Drosophila melanogaster
Database: Alliance of Genome Resources disease annotations
Description: A hereditary spastic paraplegia that has material basis in homozygous or compound heterozygous mutation in the FICD gene on chromosome 12q23.
Identifier: DOID:0070644
Synonyms: autosomal recessive spastic paraplegia 92; SPG92
Parent terms: is a autosomal recessive disease; is a hereditary spastic paraplegia
Evidence codes: IEA electronic annotation

Associated genes (1):
- Fic (Fic domain-containing protein): implicated via orthology, IEA based on FICD (Hsa)
